microRNA set: Constitutive Signaling by NOTCH1 HD Domain Mutants
Species: Homo sapiens
Database: miEAA, miRPathDB Reactome mature

microRNAs (18):
hsa-miR-449a, hsa-miR-6716-5p, hsa-miR-23b-3p, hsa-miR-488-3p, hsa-miR-4295, hsa-miR-410-3p, hsa-miR-30b-5p, hsa-miR-301a-3p, hsa-miR-296-5p, hsa-miR-6730-5p, hsa-miR-130b-3p, hsa-miR-130a-3p, hsa-miR-454-3p, hsa-miR-301b-3p, hsa-miR-30c-5p, hsa-miR-3666, hsa-miR-200c-3p, hsa-miR-653-5p
